# TG(20:4(5Z,8Z,11Z,14Z)/22:4(7Z,10Z,13Z,16Z)/22:5(4Z,7Z,10Z,13Z,16Z))

Organism: Homo sapiens
Source: Harmonizome dataset HMDB Metabolites of Enzymes
Set type: metabolite
Association: protein-metabolite associations by manual literature curation
Measurement: association by literature curation

Genes (34):
APOA1, APOA4, APOA5, APOB, APOC3, APOE, CD36, CEL, CES1, CETP, CPT1A, CPT1B, CPT2, DGAT1, DGAT2, LIPA, LIPC, LIPE, LIPF, LIPG, LPL, MGLL, MOGAT1, MOGAT2, MOGAT3,
MTTP, P4HB, PLB1, PNLIP, PNLIPRP1, PNLIPRP2, PNPLA3, PNPLA4, SLC27A1

Link: http://www.hmdb.ca/metabolites/HMDB54246
